Organism: Homo sapiens
Source: Harmonizome dataset DISEASES Text-mining Gene-Disease Association Evidence Scores 2025
Set type: disease
Association: gene-disease associations from automated text-mining of biomedical literature
Measurement: association by text-mining

Genes (666):
CRP, ITPKC, IL6, CD4, TNF, IFNG, IL1B, CD8A, ACE2, NPPB, GPT, ALB, IL1A, IL10, MEFV, IL18, IL17A, FCGR2A, BLK, CXCL8, NLRP3, IL2, CXCL10, S100A12, MPO,
MVK, CD68, ACE, F3, IL4, HSPD1, FCGR3B, CCL2, IL1RN, FCGR3A, F2, IFNA1, PRTN3, CD40, TMPRSS2, IL12RB1, CYBB, TNFRSF8, CXCL9, CASP1, TLR4, CSF2, CSF3, TLR2, CD19,
PRF1, TGFB1, GPT2, FCGR1A, FCGR2B, UNC13D, FAM167A, TNFRSF1A, NLRC4, CD163, MYD88, CCL3, CD40LG, AGT, ICAM1, STX11, IL3RA, CKMT2, CKB, CKMT1B, IL5, STAT1, NCF2, CKM, IL7,
MMP9, STXBP2, IFNGR1, CYBC1, IL1R1, NCF1, HLA-B, VCAM1, REN, FOXP3, SELE, TLR9, IFNGR2, HP, IFNB1, CYBA, CD27, TLR7, CD209, IL13, CD5, NCAM1, CD1C, CCL5, C3,
TLR3, VWF, NFKB1, PTPRC, NAALADL2, CCR7, FUT4, NOD2, NLRP12, NCF4, IL2RA, LYST, ELANE, IFNA2, CD1A, CD1E, CD1B, ABHD16A, CASP3, CD1D, TNNI3, LOC102723407, CCL4, ADA, ADA2,
ITGAX, IL33, FCGRT, FURIN, HMGB1, CR2, HNRNPL, S100A9, PITPNM1, SH2D1A, CD38, CD86, STAT3, IL22, PAX5, GZMB, IFIH1, MME, HLA-DRB1, CXCR3, PDE6B, SELP, IL7R, SAA1, IL15,
TNFSF13B, TNFAIP3, PSTPIP1, ITGAM, THBD, DOCK8, CARD8, CCR5, CCR2, AGER, BCL2, TLR1, BCL6, CD2, SDC1, CD79A, ISG15, ERVW-1, ELN, NLRP1, MBL2, LRG1, CD34, NOD1, PXDN,
MMP3, SERPINA1, PXDNL, IFNA17, ORAI1, JAK1, IFNAR1, CLEC6A, CD28, IRF7, LTA, TLR8, IRF3, IFNA21, CD177, SAA2, B3GAT1, IFNA6, TRIM21, TBX21, IFNA16, AIM2, IFNA13, IFNA7, IL18BP,
IL17F, SLC11A1, CD80, B2M, IFNA4, CCL3L1, CXCL1, IFNA10, IFNA14, IFNA8, IFNA5, CD69, GSDMD, ERAP1, HAMP, STAT4, NEU1, AGTR1, SELL, ZNF740, AKT1, PIK3CD, ZFHX3, PTX3, IL12RB2,
IRAK4, PIK3C2A, ERV3-1, ERVFRD-1, CCL11, IL6R, S100A1, CX3CR1, LTF, VAPA, CTLA4, SYK, TYK2, ITGB2, XIAP, MMP8, PIK3CG, FASLG, PLG, SOCS1, HLA-A, ADAM17, PECAM1, MX1, PLAT,
PIK3CB, IRF8, RAG1, KNG1, TGFB2, CLEC7A, INS, PIK3CA, IL36RN, HLA-DPA1, FN1, SERPINC1, GAPDH, CXCL13, SNX24, PF4, RAB27A, SMAD3, IL9, CD207, IL38, STAT2, OAS1, MYH14, CXCL11,
BSG, CXCR5, CCL7, HLA-C, TGFBR2, IL3, CXCL2, SERPINE1, APOE, MMP2, BTK, CCL17, MYOM2, FSTL1, CTSB, ESX1, TG, AP3B1, RETN, GNLY, IL37, MTOR, CSF1, CLEC4C, SERPINA3,
CCR1, LAMP1, IL36R, TRAF6, KCNN2, CCRL2, ORM1, IL23R, C4A, CD83, CCL19, TTC32, CD7, CCR6, SIGLEC1, TLR5, NFKBIA, SPI1, IKBKG, MB, ACTB, EDN1, MMP1, SERPING1, IRAK1,
CAMP, TIMP1, CCL20, HLA-DOB, JUN, HLA-DQB2, HLA-E, SH2D3A, HLA-DQA1, CD22, CLEC4M, IRF9, IRF4, SH2D3C, IL1R2, ICAM3, SPPL2A, MASP2, TLR6, HLA-DPB1, CARD14, FCRL4, INHA, BTNL2, APOA1,
CD274, TP53, NOS3, HLA-DQB1, PELI1, LPIN2, ORM2, ENG, JAK2, IFNAR2, RETNLB, IFI44L, STIM1, NRP1, ITPR3, ZNF112, IL10RA, KLRC1, CXCR4, APOH, CTSL, TUBA3C, PEAR1, CX3CL1, MAVS,
OAS2, CCR3, DPP4, PKN2, FCAR, C4B, TPO, SPN, PTGS2, TNFRSF13B, RAB4B, NEBL, LCN2, TIA1, VAPB, ITK, ATP4A, LBP, MYC, LGALS3, SRC, CEACAM8, IL6ST, MASP1, CXCL12,
IL10RB, CDH5, IFIT1, CD276, PLCG2, UNC93B1, CCL21, CCL8, BCR, ITGA2B, ADIPOQ, CR1, CGAS, CARD9, ANGPT2, CASP5, ATP12A, APOB, ADAMTS13, LNX1, CASP4, CASP8, PPP1CA, SOCS3, SAA4,
CTSG, TFRC, MOG, FCRLA, IL18R1, TTR, ICOS, TIFAB, DNTT, IFITM3, GATA2, PDCD1, KLRC4, CARD11, CYP3A4, COPB2, PYCARD, TBK1, ADM, PTPN22, AIRE, SCARB1, C5AR1, FCMR, CLU,
FCN1, ASZ1, FGF7, C1orf21, MAF, KLRK1, NFATC1, LDLR, CCL1, SLC8A1, IFI27, RAG2, IL18RAP, FAS, OAS3, CD36, ITGAL, RNASEL, HAVCR2, MAPK3, ITIH4, SCARB2, KIT, MAGT1, FCER2,
CXCR2, STING1, NFATC2, MMP12, RORC, HIF1A, SPAG7, MAP2K2, KIF25, HLA-DQA2, SSB, ALK, MIF, ITGAE, CEACAM5, IL1RAP, CCL22, CD44, C1QB, KDR, CCR9, KLRD1, FGF5, DCLRE1C, IL2RG,
STAT5B, GZMA, CSNK2A1, CTSS, IL17RA, EDNRB, SAMD9L, RELA, P2RY12, PPARG, THPO, PIK3C3, ZXDC, ACKR2, TGFBR1, GATA3, RIPK1, SAA2-SAA4, IRF1, PLA2G7, FGF17, PSMB8, AVP, FGF22, STX19,
FGF16, FGF18, ZAP70, CALM3, FGF20, FGF9, CXCL5, SLC26A5, LILRB2, IFNL1, KLF4, PPBP, FGF3, C1QTNF1, IRAK3, CDC42, RHOA, FGF6, MMP7, PGM1, WDR1, FGF10, AGTR2, GRIN3A, CALML3,
JAK3, HMOX1, TRAF3, FGF4, FGF8, CALML6, CALML4, HLA-DRA, CALML5, DUOX1, RNASEH2C, ITPKB, IL31, IRF5, STAT5A, FUT2, HNRNPAB, FGB, A2M, UCHL1, TBL1X, REL, ANXA5, HLA-G, CCN2,
NELFCD, FGF2, CDCP1, AAK1, IDO1, PIK3R1, ANPEP, BAX, TNFRSF13C, DUOX2, TIRAP, CD59, IL16, G6PD, OLR1, LY96, ANGPT1, IL2RB, TIMP2, CXCR6, RNASEH2B, CTNNB1, BANK1, PLCB4, WAS,
PRRC2A, ZNFX1, STAT6, PADI4, AICDA, CD46, OTULIN, ZNF124, PF4V1, RO60, FCER1G, HSPA4, CD33, RAC2, C1R, ALPK1, EDIL3, HMGCR, LYN, PSMA3, CORO1A, LYVE1, CISH, SEMA6A, TREM1,
RNASE3, MRC1, LEP, CCL23, KLRB1, UBA1, ATG16L1, TSBP1, CUEDC2, ITGA4, MUC15, FSCN1, CLEC5A, POMC, PRDM1, LRBA, LOC102723996, CCND1, MSH5, CD52, IFNLR1, DEFA1B, MCEMP1, ITGB3, ABHD12,
IFITM1, CXCR1, SLAMF1, SMTN, SPP1, SAMHD1, NLRP6, MTHFR, TMEM9B, IFIT2, IKZF1, RNASEH2A, TNFSF12, NPPA, CFH, BTNL8

Set: Lymphadenitis
